phospholipid homeostasis
Drosophila melanogaster, Gene Ontology annotations

Any process involved in the maintenance of an internal steady state of phospholipid within an organism or cell.

Identifier: GO:0055091
Parent terms: is a lipid homeostasis
Aspect: biological process
Evidence codes: IMP mutant phenotype

Genes annotated directly (1):
- Ppcs (Phosphopantothenoylcysteine synthetase): involved in, IMP PMID:18407920
